# Failure Of Embryo Implantation MP:0001728

Organism: Mus musculus
Source: Enrichr library MGI Mammalian Phenotype Level 4 2024
Set type: genes associated with a phenotype
Resource: http://www.informatics.jax.org/

Genes (36):
B3galnt1, Bmal1, Brk1, Cdc73, Cdx2, Dctn6, Ddr1, Eomes, Esr1, Exosc2, Fkbp4, Fzd4, Hmx3, Hormad1, Il6st, Kansl3, Kif11, Klf5, Lif, Mcrs1, Med20, Olfm1, Pcyt1a, Polr1d, Prl,
Psmc3, Psmc4, Ptgs2, Rbbp4, Smarcb1, Taf12, Taf5, Tyrobp, Vezt, Zc3h4, Zfp830
